Set: DEPDC4 human tf ARCHS4 coexpression
Species: Homo sapiens
Database: Enrichr library ARCHS4 TFs Coexp
Set type: genes whose expression correlates most with the named gene across public RNA-seq samples
Resource: http://amp.pharm.mssm.edu/archs4

Genes (299):
ABCB9, AC004980.9, AC005176.2, AC012454.4, AC013474.4, AC016712.1, AC079250.1, AC110926.4, AC111200.2, AC144530.1, AC156455.2, ACKR2, ADGRD2, AFMID, AL049794.1, AL353898.1, AL354828.2, AL365202.1, ALG14, AMD1P4, ANKRD62, AP006285.1, AP006285.2, AP1S3, AP4S1,
ASB18, ATP1A4, BEND3P3, BNIP3P28, C12orf43, C1orf56, C2orf81, C2orf92, C4orf36, C6orf141, C9orf85, CA5A, CA5B, CATIP, CCDC150, CCDC38, CCN6, CCNB3P1, CDKAL1, CEACAM22P, CFAP74, CFAP92, CFAP97D1, CH17-472G23.2, CHRNA7,
CMB9-22P13.1, CNOT9, CRX, CRYBB2P1, CTB-134H23.3, CTC-281F24.3, CTC-539A10.7, CTD-2245F17.3, CTD-2521M24.4, CTD-3035D6.1, CYP3A43, DAAM1, DLEU1, DOCK8-AS1, DRC8, EEF1A1P22, EFCAB11, EIF4E, ELOCP33, EMC4, EXOSC8, F2RL3, FAM153CP, FAM221A, FDPSP3,
FER1L5, FLJ42102, GABPB2, GALR1, GEMIN6, GPR15LG, GTF2IP7, GTF2IRD2, GUSBP5, GYG2P1, H2BC26, H2BC6, HAP1, HAUS1, HCAR1, HINFP, HMGB1P39, HMGN3, HNRNPA3P13, HSP90AB7P, HTN3, HYAL4, HYPK, IAH1, IDO2,
IFT22, IFT25, INGX, IPO5P1, IZUMO1, IZUMO2, KB-1980E6.2, KCNE4, KCNG4, KCNJ5, KCNK6, KCTD19, KIF6, KIR3DX1, KIRREL3, KLC3, KRT42P, LA16C-431H6.6, LCTL, LETM2, LINC02210, LINC03042, LRRC74B, LRRC74BNL, LRTM1,
LYPD5, LYRM4, MAS1, MCF2L2, MED15P9, METTL2B, MIX23, MKRN9P, MOGAT3, MORN3, MPLKIP, MRLN, MRPL42, MRPL48, MRPS17, MRPS17P1, MRPS18C, MTBP, MTFMT, MTND2P23, MYO3B, NPAP1, NPFFR1, NUGGC, OLA1P3,
ONECUT3, OR7D2, OTUD6A, OVCH1, P2RX5-TAX1BP3, PACRGL, PAN3, PCBD2, PCDHA9, PCDHB1, PCDHGA6, PCDHGA8, PDCD6IPP2, PDE11A, PDE4C, PGBD4, PKD1L2, PLA2G4C, PLEKHD1, POLN, POLR1G, POLR3K, PPP1R26P4, PPP5D1P, PRR19,
PSMD10P2, PTGES3L, RHBG, RP11-111M22.2, RP11-115A14.1, RP11-153M7.3, RP11-154D6.2, RP11-15G8.1, RP11-217O12.1, RP11-231P20.2, RP11-266L9.1, RP11-286N22.8, RP11-288E14.2, RP11-307A17.2, RP11-333E13.4, RP11-444E17.6, RP11-467N20.7, RP11-480I12.9, RP11-483G21.3, RP11-515E23.1, RP11-52B19.10, RP11-551L14.4, RP11-566K19.12, RP11-570L14.1, RP11-586D19.1,
RP11-597D13.7, RP11-606P2.1, RP11-617J18.1, RP11-685B14.3, RP11-74M13.4, RP11-77H9.1, RP11-7G12.1, RP11-804M7.1, RP11-809N15.3, RP11-820K3.3, RP11-9D8.1, RP4-635E18.9, RP5-1000K24.2, RPL29P25, RPL3P2, RPL3P7, RPL4P1, RPL7P32, RPL7P36, RPL7P41, RPL7P56, RPL7P6, RPS6P20, SEC22A, SKA1,
SKINT1L, SLC25A52, SLC30A2, SLC36A2, SLC38A6, SLC52A1, SNRPE, SNRPG, SPACA6, SRP14, SSBP1, STMP1, STPG1, STRN3, SUZ12P1, TAF1L, TAF8, TBXA2R, TCEANC, TCF23, TMEM105, TMEM116, TMEM192, TMEM213, TMEM68,
TOMM5, TPTE2P2, TRAPPC2, TRIM73, TRMT10B, TRMT44, TSLIG3C, TUBA3E, TVP23C, UBXN2A, UQCRHL, USHBP1, VENTXP4, XKR9, XPNPEP3, YWHAQP5, ZBTB25, ZBTB8B, ZKSCAN3, ZNF273, ZNF283, ZNF320, ZNF321P, ZNF333, ZNF347,
ZNF382, ZNF429, ZNF486, ZNF506, ZNF527, ZNF546, ZNF556, ZNF567, ZNF620, ZNF665, ZNF674, ZNF70, ZNF713, ZNF716, ZNF738, ZNF766, ZNF793, ZNF813, ZNF814, ZNF843, ZNF891, ZNF969P, ZNF99, ZSCAN2
